Organism: Homo sapiens
Source: HumanCyc, ConsensusPathDB

Genes (4):
- BCKDHB (branched chain keto acid dehydrogenase E1 subunit beta)
- DBT (dihydrolipoamide branched chain transacylase E2)
- BCKDHA (branched chain keto acid dehydrogenase E1 subunit alpha)
- DLD (dihydrolipoamide dehydrogenase)

Pathway: 2-oxoisovalerate decarboxylation to isobutanoyl-CoA
